# NR2F6 (nuclear receptor subfamily 2 group F member 6) (part 5 of 5)

Organism: Homo sapiens
Source: GTRD 20.06
Method: at least one ChIP-seq meta-cluster of the factor in the promoter, -1000 to +100 bp from the transcription start site

Bound genes, continued:
SAG, SAGE1, SALL1, SALL4, SAMD11, SAMD14, SAMD15, SAMD4A, SAMD4B, SAMHD1, SAMM50, SANBR, SAP130, SAP18, SAP30, SAP30-DT, SAPCD1, SAR1A, SAR1B, SARAF, SARDH, SARM1, SARS2, SART1, SASS6,
SAT1, SAT1-DT, SAT2, SAXO1, SAXO2, SAXO5, SBDS, SBF1, SBF2, SBK2, SBNO1, SBNO1-AS1, SBNO2, SCAF1, SCAF11, SCAF4, SCAI, SCAMP1-AS1, SCAMP4, SCAMP5, SCAND1, SCAND3, SCAND3-AS1, SCAP, SCAPER,
SCARA5, SCARB1, SCARB2, SCARNA13, SCARNA16, SCARNA17, SCARNA2, SCAT1, SCAT2, SCAT8, SCD, SCFD1, SCFD2, SCG2, SCG3, SCG5, SCGB1A1, SCGB1C2, SCGB2A2, SCGN, SCIRT, SCLT1, SCLY, SCMH1, SCMH1-DT,
SCML1, SCML2, SCN4A, SCN4B, SCN5A, SCNN1A, SCNN1D, SCNN1G, SCO1, SCO2, SCOC, SCP2, SCPEP1, SCRIB, SCRN2, SCRN3, SCRT1, SCTR-AS1, SCUBE1, SCYL1, SCYL3, SDAD1, SDAD1P1, SDC1, SDC2,
SDC4, SDCBP, SDCBP2, SDCBP2-AS1, SDE2, SDF2, SDF2L1, SDF4, SDHAF1, SDHAF3, SDHAP1, SDHAP2, SDHAP3, SDHB, SDHC, SDHD, SDK1, SDK2, SDR39U1, SDR42E2, SDSL, SEC11A, SEC11C, SEC13, SEC14L1,
SEC14L2, SEC14L5, SEC14L6, SEC16A, SEC1P, SEC22B, SEC22C, SEC23A, SEC24A, SEC24C, SEC31A, SEC61A1, SEC61A2, SEC61B, SEC61G, SEC62, SEC63, SECISBP2, SECISBP2L, SECTM1, SEH1L, SELENBP1, SELENOH, SELENOI, SELENOK,
SELENOM, SELENOOLP, SELENOP, SELENOV, SEMA3B, SEMA3F, SEMA3G, SEMA4B, SEMA4C, SEMA4F, SEMA4G, SEMA6A, SEMA6A-AS1, SEMA7A, SENP1, SENP3, SENP5, SENP8, SEPHS1, SEPHS2, SEPTIN1, SEPTIN10, SEPTIN11, SEPTIN2, SEPTIN7,
SEPTIN7-DT, SEPTIN7P1, SEPTIN7P13, SEPTIN7P2, SEPTIN8, SEPTIN9, SEPTIN9-DT, SERBP1, SERF2, SERGEF, SERINC1, SERINC4, SERINC5, SERPINA1, SERPINA10, SERPINA11, SERPINA12, SERPINA3, SERPINA5, SERPINA6, SERPINA7, SERPINB1, SERPINB6, SERPINB9, SERPINC1,
SERPINE1, SERPINE2, SERPINF1, SERPINF2, SERPING1, SERPINI1, SERTAD1, SERTAD2, SERTAD3, SERTAD3-AS1, SESN2, SETBP1, SETBP1-DT, SETD2, SETD4, SETD5, SETD6, SETD9, SETDB1, SETDB2, SETX, SEZ6, SEZ6L2, SF1, SF3A1,
SF3A2, SF3A3, SF3B1, SF3B2, SF3B6, SFI1, SFN, SFPQ, SFR1, SFRP4, SFT2D3, SFXN3, SFXN4, SFXN5, SGCA, SGF29, SGK1, SGK2, SGK3, SGO2, SGPL1, SGPP1, SGSH, SGSM1, SGSM2,
SGTA, SH2B1, SH2B2, SH2B3, SH2D2A, SH2D3A, SH2D4A, SH2D5, SH2D6, SH3BGR, SH3BGRL2, SH3BP1, SH3BP2, SH3BP4, SH3BP5L, SH3D19, SH3GL1, SH3KBP1, SH3PXD2A, SH3PXD2B, SH3RF1, SH3RF2, SH3RF3, SH3TC1, SH3YL1,
SHANK1, SHANK2, SHARPIN, SHB, SHBG, SHC1, SHC2, SHCBP1, SHF, SHFL, SHH, SHISA5, SHLD1, SHLD2, SHLD3, SHMT1, SHOC2, SHPK, SHPRH, SHQ1, SHROOM1, SHTN1, SIAE, SIAH1, SIAH2,
SIDT2, SIGIRR, SIGLEC17P, SIGMAR1, SIK2, SIK3, SIKE1, SIL1, SIMC1, SINHCAF, SIPA1, SIPA1L1, SIPA1L3, SIRAL2, SIRPA, SIRPG-AS1, SIRT1, SIRT3, SIRT4, SIRT5, SIRT6, SIRT7, SIVA1, SIX1, SIX4,
SIX5, SKA1, SKAP1-AS2, SKI, SKIC2, SKIC3, SKIC8, SKIDA1, SKIL, SKP1, SLAIN2, SLAMF8, SLBP, SLC11A1, SLC11A2, SLC12A1, SLC12A5, SLC12A5-AS1, SLC12A6, SLC12A9, SLC12A9-AS1, SLC13A3, SLC13A5, SLC14A1, SLC16A10,
SLC16A13, SLC16A3, SLC16A5, SLC17A1, SLC17A2, SLC17A6, SLC17A9, SLC18A2-AS1, SLC18B1, SLC19A1, SLC19A2, SLC19A3, SLC1A3, SLC1A4, SLC1A5, SLC1A7, SLC20A1, SLC20A2, SLC22A11, SLC22A12, SLC22A23, SLC22A3, SLC22A31, SLC22A4, SLC22A5,
SLC22A7, SLC22A8, SLC22A9, SLC23A1, SLC24A1, SLC25A1, SLC25A10, SLC25A12, SLC25A13, SLC25A15, SLC25A16, SLC25A18, SLC25A19, SLC25A20, SLC25A21, SLC25A22, SLC25A23, SLC25A24, SLC25A25, SLC25A26, SLC25A28, SLC25A3, SLC25A32, SLC25A33, SLC25A34,
SLC25A35, SLC25A36, SLC25A37, SLC25A38, SLC25A39, SLC25A4, SLC25A40, SLC25A42, SLC25A45, SLC25A47, SLC25A5, SLC25A5-AS1, SLC25A51, SLC25A53, SLC25A6, SLC26A1, SLC26A10P, SLC26A11, SLC26A6, SLC27A2, SLC27A3, SLC27A4, SLC27A5, SLC28A1, SLC29A1,
SLC2A1, SLC2A1-DT, SLC2A11, SLC2A13, SLC2A14, SLC2A4, SLC2A4RG, SLC2A8, SLC2A9, SLC2A9-AS1, SLC30A1, SLC30A6, SLC30A6-DT, SLC30A7, SLC30A9, SLC31A1, SLC31A2, SLC33A1, SLC33A2, SLC34A1, SLC34A3, SLC35A2, SLC35A3, SLC35A4, SLC35B1,
SLC35B3, SLC35D1, SLC35D2, SLC35D4, SLC35E1, SLC35E2B, SLC35E3, SLC35F6, SLC35G2, SLC35H1, SLC36A1, SLC36A3, SLC37A2, SLC37A3, SLC37A4, SLC38A1, SLC38A10, SLC38A11, SLC38A2, SLC38A4, SLC38A6, SLC38A7, SLC38A8, SLC38A9, SLC39A1,
SLC39A11, SLC39A13, SLC39A14, SLC39A3, SLC39A5, SLC39A6, SLC39A7, SLC39A8, SLC39A9, SLC3A2, SLC40A1, SLC41A2, SLC41A3, SLC41A3-AS1, SLC43A1, SLC43A2, SLC44A1, SLC44A3, SLC44A3-AS1, SLC44A4, SLC45A4, SLC46A1, SLC47A1, SLC47A2, SLC49A3,
SLC49A4, SLC4A11, SLC4A1AP, SLC4A2, SLC4A5, SLC4A7, SLC50A1, SLC51A, SLC51B, SLC52A2, SLC5A10, SLC5A2, SLC5A9, SLC60A1, SLC60A2, SLC60A2-DT, SLC66A1, SLC66A2, SLC66A3, SLC67A1, SLC67A1-AS, SLC68A1, SLC6A12, SLC6A13, SLC6A2,
SLC6A6, SLC71A3P, SLC75A1, SLC7A2, SLC7A4, SLC7A6, SLC7A6OS, SLC7A7, SLC7A8, SLC7A9, SLC8A2, SLC8B1, SLC9A1, SLC9A5, SLC9A7, SLC9A7P1, SLC9A8, SLC9D1, SLCO2A1, SLCO2B1, SLCO3A1, SLCO4A1, SLCO4A1-AS1, SLEAR, SLF1,
SLF2, SLFNL1, SLIRP, SLIT1, SLIT3, SLK, SLMAP, SLTM, SLU7, SLX4, SLX4IP, SLX9, SMAD3, SMAD3-AS1, SMAD4, SMAD5, SMAD6, SMAD7, SMAGP, SMAP2, SMARCA4, SMARCAD1, SMARCAD1-DT, SMARCAL1, SMARCC2,
SMARCD1, SMARCD2, SMARCD3, SMARCE1, SMC3, SMC6, SMCO1, SMCO4, SMDT1, SMG1, SMG1P1, SMG1P3, SMG1P5, SMG5, SMG6, SMG7, SMG7-AS1, SMG8, SMIM1, SMIM12, SMIM14, SMIM14-DT, SMIM15, SMIM19, SMIM2-AS1,
SMIM20, SMIM24, SMIM26, SMIM29, SMIM30, SMIM35, SMIM7, SMLR1, SMNDC1, SMO, SMOC1, SMOX, SMPD1, SMPD2, SMPD4, SMPDL3A, SMTN, SMU1, SMURF1, SMURF2, SMYD2, SMYD3, SMYD3-AS1, SMYD4, SMYD5,
SNAI1, SNAI3, SNAI3-AS1, SNAP23, SNAP25-AS1, SNAP29, SNAP47, SNAP91, SNAPC1, SNAPC2, SNAPC3, SNAPC4, SNAPC5, SNCG, SND1, SND1-IT1, SNED1, SNF8, SNHG10, SNHG11, SNHG12, SNHG16, SNHG17, SNHG19, SNHG20,
SNHG25, SNHG29, SNHG3, SNHG31, SNHG32, SNHG33, SNHG4, SNHG7, SNHG8, SNIP1, SNORA13, SNORA14B, SNORA16A, SNORA17A, SNORA17B, SNORA24, SNORA26, SNORA48, SNORA50C, SNORA74B, SNORA74C-1, SNORA74C-2, SNORC, SNORD101, SNORD104,
SNORD118, SNORD121B, SNORD12B, SNORD12C, SNORD13, SNORD15A, SNORD32A, SNORD33, SNORD34, SNORD38A, SNORD38B, SNORD3J, SNORD43, SNORD45C, SNORD46, SNORD48, SNORD49A, SNORD51, SNORD54, SNORD55, SNORD58B, SNORD59A, SNORD60, SNORD95, snoZ196,
SNRK, SNRNP200, SNRNP25, SNRNP27, SNRNP40, SNRNP48, SNRNP70, SNRPA, SNRPB, SNRPB2, SNRPC, SNRPD1, SNRPD2, SNRPD3, SNRPE, SNRPF, SNRPF-DT, SNRPG, SNTA1, SNTB2, SNTG1, SNU13, SNUPN, SNW1, SNX1,
SNX10, SNX17, SNX19, SNX2, SNX24, SNX25, SNX29, SNX29P2, SNX3, SNX30, SNX30-DT, SNX31, SNX33, SNX5, SNX7, SNX8, SNX9, SOAT1, SOAT2, SOCS1, SOCS2, SOCS2-AS1, SOCS3, SOCS3-DT, SOCS4,
SOCS5, SOCS6, SOCS7, SOD1, SOD2, SON, SORBS2, SORBS3, SORD, SORD2P, SORL1, SORL1-AS1, SORT1, SOS1, SOWAHB, SOWAHC, SOWAHD, SOX13, SOX18, SOX2-OT, SOX6, SOX9, SOX9-AS1, SP100, SP140L,
SP2, SP3, SP5, SP6, SP7, SPA17, SPACA6, SPACA6-AS1, SPACA9, SPAG16, SPAG17, SPAG4, SPAG7, SPAG8, SPAG9, SPATA1, SPATA12, SPATA13, SPATA20, SPATA2L, SPATA3, SPATA3-AS1, SPATA31G1, SPATA33, SPATA4,
SPATC1L, SPATS2, SPATS2L, SPC24, SPCS1, SPDL1, SPEF1, SPEN, SPG11, SPG21, SPHK1, SPHK2, SPI1, SPICP4, SPIDR, SPIN1, SPIN3, SPINK4, SPINK9, SPINT2, SPIRE2, SPMIP4, SPMIP6, SPNS1, SPNS3,
SPOCD1, SPOCK2, SPON2, SPOP, SPOPL, SPP1, SPPL2A, SPPL2B, SPPL3, SPRED1, SPRED2, SPRED3, SPRING1, SPRY1, SPRY2, SPRY4, SPRYD4, SPRYD7, SPSB3, SPTAN1, SPTB, SPTBN4, SPTLC1, SPTLC1P1, SQLE,
SQLE-DT, SQOR, SQSTM1, SRA1, SRARP, SRC, SRCAP, SRCAP-AS1, SRCIN1, SREBF1, SREBF2, SRF, SRFBP1, SRGAP1, SRGAP2, SRGAP2C, SRGAP3, SRI, SRP14, SRP14-DT, SRP54, SRP68, SRP72, SRP72P2, SRP9,
SRPK1, SRPK3, SRPRA, SRPRB, SRRD, SRRM1, SRRM3, SRRM5, SRRT, SRSF1, SRSF10, SRSF11, SRSF2, SRSF4, SRSF5, SRSF7, SRSF8, SRSF9, SRXN1, SS18L1, SSB, SSBP1, SSBP2, SSBP3, SSBP4,
SSC4D, SSH1, SSH3, SSNA1, SSPOP, SSR1, SSR2, SSR4, SSTR5, SSTR5-AS1, SSUH2, ST14, ST20, ST20-MTHFS, ST3GAL1, ST3GAL2, ST3GAL3, ST3GAL5, ST3GAL6, ST6GAL1, ST6GALNAC2, ST6GALNAC4, ST6GALNAC6, ST7-AS1, ST7-OT4,
ST7L, STAB1, STAG1, STAG1-DT, STAG2, STAG3L3, STAG3L5P, STAMBP, STAP2, STAR, STARD10, STARD13, STARD3, STARD4, STARD6, STARD9, STAT1, STAT2, STAT3, STAT4, STAT5B, STAT6, STAU2, STC2, STEAP1,
STEAP2, STEAP2-AS1, STEEP1, STIM1, STIM1-AS1, STING1, STIP1, STK10, STK11, STK11IP, STK16, STK17A, STK25, STK3, STK32C, STK36, STK38L, STK4, STK4-DT, STK40, STKLD1, STMN3, STMP1, STN1, STOML1,
STOML2, STON2, STPG1, STRA6, STRA8, STRADB, STRBP, STRIP2, STRN, STRN3, STRN4, STT3B, STUB1, STUM, STX10, STX12, STX16, STX16-NPEPL1, STX17, STX18, STX18-AS1, STX1B, STX3, STX5, STX5-DT,
STX6, STX8, STXBP1, STXBP2, STXBP4, STXBP5L, STYK1, STYX, STYXL1, SUB1, SUCLA2, SUCLA2-AS1, SUCLG1, SUCLG2, SUCLG2-DT, SUDS3, SUFU, SUGCT, SUGP2, SUGT1, SUGT1-DT, SULF2, SULT1A1, SULT1A2, SULT1C2,
SULT2A1, SULT6B1, SUMF2, SUMO1, SUMO2, SUN1, SUN2, SUN3, SUOX, SUPT16H, SUPT3H, SUPT5H, SUPT7L, SURF4, SURF6, SUSD2, SUSD6, SUZ12, SVBP, SVIL, SVIP, SVOP, SWAP70, SWI5, SWT1,
SYAP1, SYBU, SYCE3, SYCP2, SYF2, SYMPK, SYN1, SYN3, SYNCRIP, SYNE3-AS1, SYNE4, SYNGAP1, SYNGR2, SYNGR3, SYNGR4, SYNJ1, SYNJ2, SYNPO, SYNRG, SYP, SYPL1, SYT1, SYT12, SYT14, SYT17,
SYT4, SYT7, SYT8, SYTL1, SYVN1, SZRD1, SZT2, TAB1, TAB3, TACC1, TACC2, TACC3, TACO1, TACR1-AS1, TADA2A, TAF1, TAF10, TAF11, TAF13, TAF15, TAF1A, TAF1A-AS1, TAF1B, TAF1C, TAF1D,
TAF2, TAF3, TAF4, TAF5, TAF5L, TAF6, TAF6L, TAF8, TAF9, TAFA2, TAFA5, TAGLN2, TAL1, TALDO1, TAMALIN, TAMM41, TANAR, TANC1, TANGO2, TANGO6, TANK, TAOK1, TAOK2, TAOK3, TAP1,
TAP2, TAPBP, TAPT1, TAPT1-AS1, TARBP1, TARBP2, TARID, TARS1, TARS2, TARS3, TAS1R1, TAS2R19, TASOR, TASOR2, TAT-AS1, TATDN1, TATDN3, TAX1BP1, TAX1BP1-AS1, TBC1D1, TBC1D10A, TBC1D10C, TBC1D12, TBC1D13, TBC1D14,
TBC1D15, TBC1D16, TBC1D17, TBC1D19, TBC1D2, TBC1D22A, TBC1D24, TBC1D29P, TBC1D2B, TBC1D31, TBC1D4, TBC1D5, TBC1D8, TBC1D8-AS1, TBC1D8B, TBC1D9, TBC1D9-AS1, TBC1D9B, TBCB, TBCC, TBCCD1, TBCD, TBCEL, TBKBP1, TBL1X,
TBL1XR1, TBL3, TBP, TBPL1, TBX1, TBX10, TBX15, TBX3, TBX3-AS1, TBX6, TBXAS1, TCAF1, TCAM1P, TCEA1, TCEA2, TCEA3, TCEANC, TCERG1, TCF12, TCF25, TCF7, TCF7L2, TCFL5, TCHP, TCIM,
TCIRG1, TCOF1, TCP1, TCP11L2, TCTA, TDG, TDP1, TDP2, TDRD10, TDRD3, TDRD7, TDRKH, TDRP, TEAD1, TEAD3, TEAD4, TEC, TECPR1, TECPR2, TEDC1, TEF, TEFM, TELO2, Telomerase-vert, TEN1,
TEN1-CDK3, TENT2, TENT4A, TENT5A, TENT5B, TEPSIN, TERC, TERF1, TERF2, TERLR1, TERT, TES, TESC, TESK1, TESMIN, TET1, TEX10, TEX12, TEX14, TEX14BP, TEX2, TEX22, TEX261, TEX30, TEX48,
TEX55, TF, TFAM, TFAP2A, TFB1M, TFB2M, TFDP1, TFDP2, TFEB, TFF1, TFF2, TFF3, TFG, TFIP11, TFIP11-DT, TFPI, TFPT, TFR2, TFRC, TGDS, TGFB1, TGFB1I1, TGFBI, TGFBR2, TGFBR3,
TGFBRAP1, TGIF1, TGIF2, TGM1, TGM2, TGM4, TGM5, TGOLN2, TGS1, THADA, THAP1, THAP10, THAP11, THAP12, THAP4, THAP6, THAP7, THAP7-AS1, THAP8, THBS1, THBS3, THEM4, THOC1, THOC2, THOC3,
THOC5, THPO, THRA, THRAP3, THSD4, THTPA, THUMPD1, THUMPD3, THUMPD3-AS1, THYN1, TIA1, TIAL1, TICAM1, TICRR, TIE1, TIGD1, TIGD2, TIGD4, TIGD5, TIGD6, TIGIT, TIMCC, TIMM10, TIMM10B, TIMM13,
TIMM17A, TIMM21, TIMM22, TIMM23, TIMM44, TIMM50, TIMM8B, TIMMDC1, TIMP1, TIMP3, TINAGL1, TINCR, TINF2, TIPARP, TIPE1, TIPE2, TIPIN, TIRAP, TJAP1, TJP1, TJP2, TJP3, TK1, TK2, TKFC,
TKT, TLCD1, TLCD2, TLCD3B, TLCD5, TLDC2, TLE1, TLE1-DT, TLE2, TLE3, TLE6, TLK1, TLK2, TLL2, TLN1, TLN2, TLNRD1, TLX2, TM2D1, TM2D3, TM4SF1, TM4SF1-AS1, TM4SF4, TM4SF5, TM6SF2,
TM7SF2, TM7SF3, TM9SF2, TM9SF3, TM9SF4, TMA16, TMA7, TMBIM1, TMBIM4, TMBIM6, TMC1, TMC4, TMC5-AS1, TMC6, TMC7, TMC8, TMCC1, TMCC1-DT, TMCC2, TMCC3, TMCO2, TMCO4, TMCO6, TMED1, TMED10,
TMED2, TMED5, TMED7, TMED7-TICAM2, TMED8, TMEFF2, TMEM101, TMEM102, TMEM105, TMEM106A, TMEM107, TMEM11, TMEM120A, TMEM120B, TMEM121, TMEM123, TMEM123-DT, TMEM126A, TMEM127, TMEM129, TMEM132A, TMEM134, TMEM135, TMEM138, TMEM139,
TMEM140, TMEM141, TMEM143, TMEM144, TMEM147, TMEM147-AS1, TMEM14A, TMEM14B, TMEM14B-DT, TMEM14C, TMEM150A, TMEM150B, TMEM161B, TMEM161B-DT, TMEM163, TMEM167B, TMEM168, TMEM170A, TMEM170B, TMEM179, TMEM179B, TMEM18, TMEM181, TMEM182, TMEM183A,
TMEM184A, TMEM186, TMEM191C, TMEM198, TMEM198B, TMEM203, TMEM209, TMEM212, TMEM214, TMEM216, TMEM220, TMEM222, TMEM223, TMEM225, TMEM230, TMEM231, TMEM234, TMEM242, TMEM248, TMEM253, TMEM254, TMEM255A, TMEM256, TMEM259, TMEM263,
TMEM266, TMEM267, TMEM268, TMEM272, TMEM275, TMEM278, TMEM30A-DT, TMEM35B, TMEM37, TMEM38A, TMEM39A, TMEM41A, TMEM41B, TMEM43, TMEM44, TMEM45A, TMEM51, TMEM51-AS1, TMEM51-AS2, TMEM53, TMEM54, TMEM62, TMEM63A, TMEM63B, TMEM64,
TMEM65, TMEM68, TMEM69, TMEM72, TMEM72-AS1, TMEM74B, TMEM79, TMEM82, TMEM86A, TMEM86B, TMEM87B, TMEM8B, TMEM9, TMEM91, TMEM94, TMEM97, TMEM98, TMF1, TMIGD3, TMOD3, TMPO-AS1, TMPRSS3, TMPRSS4, TMPRSS5, TMPRSS6,
TMPRSS9, TMSB4XP4, TMT1A, TMT1B, TMX3, TNFAIP1, TNFAIP2, TNFAIP3, TNFRSF10A, TNFRSF10A-DT, TNFRSF10B, TNFRSF10C, TNFRSF10D, TNFRSF12A, TNFRSF14, TNFRSF19, TNFRSF1A, TNFRSF21, TNFRSF9, TNFSF13, TNFSF4, TNIK, TNK1, TNK2, TNKS,
TNKS2, TNKS2-DT, TNNC1, TNNI3, TNNT1, TNPO2, TNRC18, TNRC6A, TNRC6B, TNRC6C, TNRC6C-AS1, TNS1, TNS1-AS1, TNS2, TNS3, TOB1, TOB1-AS1, TOB2, TOE1, TOGARAM1, TOGARAM2, TOLLIP, TOLLIP-DT, TOM1, TOM1L2,
TOMM20, TOMM20L, TOMM22, TOMM34, TOMM40, TOMM40L, TOMM5, TOMM6, TOMM7, TOP1MT, TOP2B, TOP3B, TOR1A, TOR1AIP1, TOR1AIP2, TOR2A, TOR4A, TOX2, TOX3, TOX4, TP53, TP53BP1, TP53I13, TP53INP2, TP53TG1,
TP73, TPCN1, TPD52, TPD52L1, TPD52L2, TPGS1, TPGS2, TPH2, TPI1, TPK1, TPM1, TPM2, TPM3, TPM4, TPP1, TPR, TPRA1, TPRG1L, TPRKB, TPRN, TPST1, TPT1, TRA2B, TRADD, TRAF2,
TRAF3, TRAF3IP2-AS1, TRAF3IP3, TRAF6, TRAF7, TRAIP, TRAK1, TRAK2, TRAM1, TRAM2, TRAM2-AS1, TRAPPC10, TRAPPC11, TRAPPC12, TRAPPC13, TRAPPC14, TRAPPC4, TRAPPC5, TRAPPC6B, TRAPPC8, TRAPPC9, TRAV41, TRBV29OR9-2, TRCG1P, TRCR1,
TRDMT1, TREX1, TREX2, TRG-AS1, TRGV7, TRH, TRIB1, TRIB3, TRIM11, TRIM13, TRIM15, TRIM23, TRIM24, TRIM25, TRIM26, TRIM27, TRIM28, TRIM29, TRIM3, TRIM31, TRIM33, TRIM35, TRIM37, TRIM38, TRIM4,
TRIM40, TRIM41, TRIM44, TRIM46, TRIM47, TRIM50, TRIM52, TRIM56, TRIM62, TRIM65, TRIM67, TRIM69, TRIM74, TRIOBP, TRIP10, TRIP12, TRIP4, TRIR, TRMT1, TRMT10A, TRMT10C, TRMT11, TRMT13, TRMT1L, TRMT2A,
TRMT44, TRMT6, TRMT61B, TRMT9B, TRMU, TRNAU1AP, TRNP1, TROAP, TRPC1, TRPC4AP, TRPM4, TRPM7, TRPT1, TRPV2, TRPV3, TRUB1, TRUB2, TSC1, TSC2, TSC22D2, TSC22D4, TSEN15, TSEN54, TSFM, TSG101,
TSGA10, TSHR, TSHZ1, TSKU, TSKU-AS1, TSLIG1, TSLIG2, TSLIG3B, TSLIG3C, TSN, TSNAXIP1, TSPAN1, TSPAN10, TSPAN13, TSPAN14, TSPAN18, TSPAN31, TSPAN4, TSPAN7, TSPAN8, TSPAN9, TSPEAR-AS1, TSPO2, TSPOAP1, TSPYL2,
TSR1, TSR3, TSSC4, TSSK3, TSSK6, TST, TSTD3, TTC1, TTC12, TTC12-DT, TTC14, TTC14-DT, TTC17, TTC19, TTC21B, TTC23, TTC23L, TTC23L-AS1, TTC27, TTC28, TTC28-AS1, TTC3, TTC31, TTC33, TTC39A,
TTC39B, TTC39C, TTC4, TTC41P, TTC7A, TTC7B-AS1, TTC8, TTF1, TTI1, TTI2, TTK, TTL, TTLL1, TTLL11, TTLL12, TTLL13, TTLL4, TTLL5, TTLL6, TTPAL, TTR, TTYH1, TUBA1B, TUBA3FP, TUBA4A,
TUBB, TUBB2A, TUBB3, TUBB4B, TUBB8, TUBE1, TUBG2, TUBGCP3, TUBGCP4, TUBGCP6, TUFM, TUFT1, TULP1, TUSC2, TUT1, TUT7, TVP23B, TVP23C, TVP23C-CDRT4, TWF2-DT, TWNK, TXLNA, TXLNGY, TXN, TXNDC11,
TXNDC12, TXNDC15, TXNDC2, TXNDC5, TXNDC9, TXNIP, TXNL1, TXNL4A, TXNL4B, TXNRD1, TXNRD2, TYMP, TYMS, TYRO3, TYROBP, TYSND1, TYW1, TYW1B, TYW3, TYW5, TZMP1, U2AF1, U2AF2, U2SURP, U2SURP-AS1,
U47924.2, U8, U91324.1, UACA, UAP1, UAP1L1, UBA1, UBA2, UBA3, UBA5, UBA52, UBA6, UBA6-DT, UBAC1, UBALD1, UBAP1, UBAP2, UBAP2L, UBASH3A, UBASH3B, UBB, UBC, UBE2A, UBE2B, UBE2D2,
UBE2D3, UBE2D4, UBE2E1, UBE2E3, UBE2G1, UBE2G2, UBE2H, UBE2I, UBE2I-AS1, UBE2J2, UBE2K, UBE2L3, UBE2M, UBE2N, UBE2O, UBE2Q1, UBE2Q2P1, UBE2Q2P11, UBE2Q2P13, UBE2Q2P6, UBE2Q2P7, UBE2R2, UBE2S, UBE2T, UBE2V1,
UBE2V1P4, UBE2V2, UBE2Z, UBE3A, UBE3D, UBE4A, UBE4B, UBFD1, UBIAD1, UBL3, UBL5, UBL7, UBL7-DT, UBN2, UBOX5, UBP1, UBQLN4, UBR1, UBR2, UBR3, UBR4, UBR5, UBTD1, UBTD2, UBTF,
UBXN1, UBXN10, UBXN2A, UBXN6, UBXN8, UCA1, UCHL3, UCHL5, UCK1, UCK2, UCKL1, UCN2, UCP2, UEVLD, UFD1, UGDH, UGDH-AS1, UGGT1, UGP2, UGT2A3, UGT2B10, UGT2B11-AS1, UGT2B4, UGT2B7, UHRF1,
UHRF2, UICLM, ULK4, UMAD1, UMPS, UNC119, UNC13A, UNC13B, UNC13D, UNC45A, UNC50, UNC79, UNC80, UNC93A, UNKL, UPB1, UPF1, UPF3A, UPK2, UPP1, UPP2, UPP2-IT1, UPRT, UQCC1, UQCC2,
UQCC3, UQCC4, UQCC5, UQCC6, UQCR10, UQCR11, UQCRC1, UQCRC2, UQCRFS1-DT, UQCRH, UQCRQ, URAHP, URB1, URB2, URGCP, UROC1, UROD, UROS, USB1, USE1, USF1, USF2, USH1G, USHBP1, USP10,
USP12, USP14, USP15, USP16, USP19, USP2, USP2-AS1, USP20, USP21, USP22, USP24, USP27X, USP27X-DT, USP3, USP3-AS1, USP30, USP31, USP32, USP34, USP34-DT, USP35, USP36, USP37, USP38, USP38-DT,
USP39, USP4, USP40, USP41P, USP42, USP43, USP45, USP47, USP48, USP49, USP53, USP54, USP6NL, USP7, USP8, USP9X, USPL1, UTP11, UTP14A, UTP15, UTP23, UTP25, UTP3, UTP4, UTRN,
UTS2B, UVRAG, UVSSA, UXS1, VAC14, VAMP2, VAMP3, VAMP4, VAMP7, VAMP8, VARS1, VARS2, VASH1, VASH2, VASN, VASP, VAT1, VAV2, VAV3, VAX2, VCAN, VCF1, VCL, VDAC1, VDAC1P13,
VDAC3, VEGFA, VEGFD, VESTAR, VEZF1, VGF, VGLL4, VIL1, VILL, VIP, VIRMA, VIRMA-DT, VKORC1, VLDLR, VLDLR-AS1, VMA12, VMA21, VMP1, VN1R13P, VNN3P, VOPP1, VPS11, VPS13A, VPS13C, VPS16,
VPS18, VPS25, VPS26B, VPS26C, VPS28, VPS29, VPS33A, VPS33B, VPS33B-DT, VPS35, VPS35L, VPS36, VPS37A, VPS37C, VPS37D, VPS4A, VPS51, VPS54, VPS72, VPS8, VPS9D1, VRK1, VRK3, VRTN, VSIG10,
VSIG2, VSIR, VSNL1, VSTM2A, VTA1, VTI1B, VTN, VTRNA1-1, VTRNA1-2, VTRNA1-3, VWA1, VWA7, VWA8, VWA8-AS1, VWC2L, VWCE, WAC, WAPL-DT, WARS1, WARS2-AS1, WAS, WASH2P, WASH6P, WASHC2A, WASHC2C,
WASHC2FP, WASHC3, WASHC5, WASL, WASL-DT, WBP1, WBP2, WBP4, WDCP, WDFY1, WDFY2, WDFY3-AS2, WDHD1, WDPCP, WDR1, WDR11, WDR11-DT, WDR12, WDR13, WDR18, WDR19, WDR20, WDR24, WDR25, WDR27,
WDR31, WDR33, WDR35, WDR35-DT, WDR36, WDR37, WDR38, WDR43, WDR45, WDR45B, WDR47, WDR48, WDR53, WDR55, WDR59, WDR6, WDR62, WDR7, WDR70, WDR74, WDR75, WDR77, WDR81, WDR82, WDR83,
WDR83OS, WDR86, WDR87, WDR89, WDR90, WDR91, WDR93, WDSUB1, WEE1, WEE2-AS1, WFIKKN1, WHAMM, WHR1, WHRN, WHSC1L2P, WIPF1, WIPF2, WIPI1, WNK4, WNT11, WNT2B, WNT3, WNT9B, WRAP53, WRNIP1,
WSB1, WSB2, WT1, WTAP, WTIP, WWC2, WWC2-AS1, WWOX-AS2, WWP1, WWP1-AS1, WWTR1, WWTR1-AS1, XAB2, XBP1, XIAP, XKR9, XNDC1N, XPA, XPNPEP1, XPO1, XPO5, XPO6, XPO7, XPOT, XPOTP1,
XPR1, XRCC1, XRCC2, XRCC3, XRCC5, XRN1, XRN2, XTBD1, XXYLT1, XYLB, YAE1, YAE1-DT, YAF2, YAP1, YARS1, YBX1, YBX3, YDJC, YES1, YIF1A, YIF1B, YIPF3, YIPF6, YJU2, YJU2B,
YKT6, YME1L1, YOD1, YPEL2, YPEL3, YPEL3-DT, YPEL4, YPEL5, YRDCP1, YTHDC1, YTHDC2, YTHDF2, YTHDF3, YWHAB, YWHAE, YWHAEP7, YWHAG, YWHAQ, YWHAZ, YY1, YY1AP1, Y_RNA, Z82214.1, Z82244.2, Z93241.1,
Z93930.2, Z93930.3, Z94721.1, Z95331.1, Z97192.1, Z97205.1, Z97653.1, Z99572.1, ZAR1L, ZBBX, ZBED1, ZBED4, ZBED6, ZBED8, ZBED8L, ZBTB10, ZBTB14, ZBTB16, ZBTB17, ZBTB20, ZBTB21, ZBTB22, ZBTB24, ZBTB26, ZBTB35,
ZBTB38, ZBTB4, ZBTB40, ZBTB41, ZBTB42, ZBTB45, ZBTB46, ZBTB47, ZBTB48, ZBTB49, ZBTB5, ZBTB7A, ZBTB7B, ZBTB9, ZC2HC1C, ZC3H10, ZC3H11A, ZC3H12A, ZC3H12C, ZC3H15, ZC3H18, ZC3H3, ZC3H4, ZC3H6, ZC3H7B,
ZC3HAV1, ZC3HC1, ZCCHC14, ZCCHC17, ZCCHC2, ZCCHC24, ZCCHC4, ZCCHC7, ZCCHC8, ZCCHC9, ZCRB1, ZCWPW1, ZCWPW2, ZDHHC1, ZDHHC11, ZDHHC13, ZDHHC17, ZDHHC18, ZDHHC3, ZDHHC4, ZDHHC5, ZDHHC7, ZDHHC8, ZDHHC8BP, ZEB2,
ZER1, ZFAND1, ZFAND2B, ZFAND3, ZFAND4, ZFAND5, ZFAS1, ZFHX2, ZFHX3, ZFP1, ZFP2, ZFP30, ZFP36, ZFP36L1, ZFP37, ZFP62, ZFP64, ZFP69, ZFP82, ZFP90, ZFP91, ZFPL1, ZFPM1, ZFR, ZFR2,
ZFTRAF1, ZFX, ZFYVE16, ZFYVE21, ZFYVE26, ZFYVE27, ZGPAT, ZHX1, ZHX1-C8orf76, ZHX2, ZHX3, ZKSCAN1, ZKSCAN2, ZKSCAN2-DT, ZKSCAN3, ZKSCAN4, ZKSCAN5, ZKSCAN8, ZMAT1, ZMAT3, ZMAT5, ZMIZ1-AS1, ZMIZ2, ZMPSTE24, ZMYM5,
ZMYND10, ZMYND11, ZMYND8, ZNF101, ZNF106, ZNF114, ZNF12, ZNF121, ZNF136, ZNF140, ZNF143, ZNF143-AS1, ZNF146, ZNF148, ZNF16, ZNF165, ZNF169, ZNF174, ZNF18, ZNF181, ZNF184, ZNF185, ZNF189, ZNF19, ZNF20,
ZNF200, ZNF202, ZNF205, ZNF211, ZNF212, ZNF213-AS1, ZNF214, ZNF217, ZNF219, ZNF22, ZNF221, ZNF222, ZNF225, ZNF225-AS1, ZNF227, ZNF23, ZNF232, ZNF232-AS1, ZNF234, ZNF235, ZNF24, ZNF25, ZNF25-DT, ZNF250, ZNF251,
ZNF252P, ZNF252P-AS1, ZNF26, ZNF263, ZNF267, ZNF268, ZNF271P, ZNF273, ZNF274, ZNF276, ZNF277, ZNF280A, ZNF280B, ZNF280C, ZNF280D, ZNF282, ZNF284, ZNF285, ZNF286A, ZNF286B, ZNF292, ZNF296, ZNF3, ZNF317, ZNF318,
ZNF319, ZNF32, ZNF321P, ZNF326, ZNF329, ZNF331, ZNF334, ZNF337, ZNF341, ZNF341-AS1, ZNF343, ZNF354A, ZNF354B, ZNF362, ZNF37A, ZNF382, ZNF383, ZNF385A, ZNF385C, ZNF385D-AS1, ZNF394, ZNF397, ZNF398, ZNF408, ZNF41,
ZNF410, ZNF414, ZNF415, ZNF416, ZNF417, ZNF420, ZNF425, ZNF431, ZNF432, ZNF436-AS1, ZNF438, ZNF439, ZNF44, ZNF440, ZNF441, ZNF442, ZNF443, ZNF444, ZNF446, ZNF449, ZNF45, ZNF451, ZNF460, ZNF460-AS1, ZNF461,
ZNF473, ZNF48, ZNF480, ZNF484, ZNF487, ZNF490, ZNF491, ZNF497, ZNF500, ZNF501, ZNF503, ZNF503-AS1, ZNF503-AS2, ZNF510, ZNF511, ZNF512, ZNF512B, ZNF513, ZNF516, ZNF517, ZNF518A, ZNF518B, ZNF519, ZNF524, ZNF528,
ZNF528-AS1, ZNF529, ZNF529-AS1, ZNF530, ZNF542P, ZNF543, ZNF544, ZNF548, ZNF551, ZNF554, ZNF555, ZNF556, ZNF562, ZNF563, ZNF564, ZNF565, ZNF566, ZNF566-AS1, ZNF567, ZNF569, ZNF57, ZNF570, ZNF572, ZNF575, ZNF576,
ZNF579, ZNF580, ZNF581, ZNF583, ZNF584, ZNF587B, ZNF589, ZNF593, ZNF596, ZNF598, ZNF600, ZNF606, ZNF606-AS1, ZNF608, ZNF609, ZNF618, ZNF621, ZNF622, ZNF623, ZNF627, ZNF629, ZNF639, ZNF646, ZNF652, ZNF655,
ZNF658, ZNF664, ZNF668, ZNF669, ZNF670, ZNF670-ZNF695, ZNF672, ZNF674, ZNF674-AS1, ZNF675, ZNF681, ZNF684, ZNF687, ZNF687-AS1, ZNF688, ZNF689, ZNF69, ZNF692, ZNF692-DT, ZNF696, ZNF697, ZNF7, ZNF700, ZNF706, ZNF709,
ZNF714, ZNF721, ZNF724, ZNF746, ZNF747, ZNF747-DT, ZNF749, ZNF75D, ZNF76, ZNF761, ZNF763, ZNF764, ZNF766, ZNF767P, ZNF768, ZNF77, ZNF770, ZNF771, ZNF773, ZNF775, ZNF775-AS1, ZNF778, ZNF778-DT, ZNF780A, ZNF781,
ZNF782, ZNF783, ZNF786, ZNF787, ZNF789, ZNF79, ZNF790, ZNF790-AS1, ZNF791, ZNF792, ZNF799, ZNF8, ZNF8-DT, ZNF8-ERVK3-1, ZNF800, ZNF805, ZNF808, ZNF821, ZNF823, ZNF827, ZNF83, ZNF839, ZNF84, ZNF84-DT, ZNF843,
ZNF844, ZNF860, ZNF862, ZNF875, ZNF879, ZNF888, ZNF892, ZNF92, ZNFX1, ZNG1A, ZNG1E, ZNG1F, ZNHIT1, ZNHIT2, ZNHIT3, ZNHIT6, ZNRD2, ZNRF1, ZNRF2, ZNRF3, ZNRF3-AS1, ZP2, ZPLD1, ZPLD2P, ZPR1,
ZSCAN12, ZSCAN16, ZSCAN16-AS1, ZSCAN2, ZSCAN20, ZSCAN25, ZSCAN29, ZSCAN30, ZSCAN31, ZSCAN32, ZSCAN5A, ZSCAN5A-AS1, ZSCAN9, ZSWIM1, ZSWIM3, ZSWIM5, ZSWIM6, ZSWIM7, ZWILCH, ZYX, ZZEF1, ZZZ3
